Organism: Rattus norvegicus
Source: miEAA, NPInter mature

microRNAs (1):
rno-miR-146b-5p

microRNA set: ErbB4
